Organism: Saccharomyces cerevisiae S288C
Source: Alliance of Genome Resources disease annotations
Evidence codes: IEA electronic annotation; ISS sequence or structural similarity

Associated genes (1):
- RRP45 (exosome non-catalytic core subunit RRP45): implicated via orthology, IEA based on EXOSC9 (Hsa) | implicated, ISS based on EXOSC9 (Hsa) PMID:39982806

Disease: pontocerebellar hypoplasia type 1D
A pontocerebellar hypoplasia type 1 characterized by severe hypotonia and motor neuronopathy detectable at birth or in infancy that has material basis in homozygous or compound heterozygous mutation in the EXOSC9 gene on chromosome 4q27.
Identifier: DOID:0112323
Synonyms: EXOSC9-RELATED CONDITION; PCH1D
Parent terms: is a autosomal recessive disease; is a pontocerebellar hypoplasia type 1
